Compound: NALOXONE
Species: Homo sapiens
Database: Probes & Drugs

Targets (9):
- CYBB (cytochrome b-245 beta chain): cellular pActivity 5.71
- OPRM1 (opioid receptor mu 1): antagonist; biochemical pActivity 8.26; drug target
- OPRK1 (opioid receptor kappa 1): antagonist; biochemical pActivity 8.1; cellular pActivity 7.97
- TGR: biochemical pActivity 4.35
- TLR4 (toll like receptor 4): inhibitor
- OPRD1 (opioid receptor delta 1): antagonist; biochemical pActivity 8.26; drug target
- CCR5 (C-C motif chemokine receptor 5): biochemical pActivity 7.83
- CYP2D6 (cytochrome P450 family 2 subfamily D member 6 (gene/pseudogene)): cellular pActivity 5.7
- ESR1 (estrogen receptor 1): antagonist
